# Abnormal Depression-Related Behavior MP:0003360

Organism: Mus musculus
Source: Enrichr library MGI Mammalian Phenotype Level 4 2024
Set type: genes associated with a phenotype
Resource: http://www.informatics.jax.org/

Genes (32):
- Caskin1 (CASK interacting protein 1)
- Chdh (choline dehydrogenase)
- Haao (3-hydroxyanthranilate 3,4-dioxygenase)
- Usp46 (ubiquitin specific peptidase 46)
- Maoa (monoamine oxidase A)
- Adcy7 (adenylate cyclase 7)
- Adcy3 (adenylate cyclase 3)
- Grin2a (glutamate receptor, ionotropic, NMDA2A (epsilon 1))
- Hprt1 (hypoxanthine phosphoribosyltransferase 1)
- Fosb (Fos B proto-oncogene, AP-1 transcription factor subunit)
- Pex5l (peroxisomal biogenesis factor 5-like)
- Dusp1 (dual specificity phosphatase 1)
- Thop1 (thimet oligopeptidase 1)
- Ptprg (protein tyrosine phosphatase receptor type G)
- Ube3a (ubiquitin protein ligase E3A)
- Hcn2 (hyperpolarization-activated, cyclic nucleotide-gated K+ 2)
- Gabrd (gamma-aminobutyric acid (GABA) A receptor, subunit delta)
- Cnr1 (cannabinoid receptor 1)
- Mplkip (M-phase specific PLK1 intereacting protein)
- Hcn1 (hyperpolarization activated cyclic nucleotide gated potassium channel 1)
- Hcrtr2 (hypocretin (orexin) receptor 2)
- S100a10 (S100 calcium binding protein A10 (calpactin))
- Sppl3 (signal peptide peptidase 3)
- Morc1 (microrchidia 1)
- Hcrtr1 (hypocretin (orexin) receptor 1)
- Smpd1 (sphingomyelin phosphodiesterase 1, acid lysosomal)
- Ptgfrn (prostaglandin F2 receptor negative regulator)
- Kcnh1 (potassium voltage-gated channel, subfamily H (eag-related), member 1)
- Asah1 (N-acylsphingosine amidohydrolase 1)
- Stx1a (syntaxin 1A (brain))
- Ifngr1 (interferon gamma receptor 1)
- Dolk (dolichol kinase)
